Organism: Homo sapiens
Source: Harmonizome dataset GO Cellular Component Annotations 2025
Set type: cellular component
Association: gene-cellular component associations from curated gene annotations
Measurement: association by literature curation

Genes (14):
- AP2A1 (adaptor related protein complex 2 subunit alpha 1)
- AP2A2 (adaptor related protein complex 2 subunit alpha 2)
- AP2B1 (adaptor related protein complex 2 subunit beta 1)
- AP2M1 (adaptor related protein complex 2 subunit mu 1)
- AP2S1 (adaptor related protein complex 2 subunit sigma 1)
- EPS15 (epidermal growth factor receptor pathway substrate 15)
- EPS15L1 (epidermal growth factor receptor pathway substrate 15 like 1)
- PICALM (phosphatidylinositol binding clathrin assembly protein)
- SGIP1 (SH3GL interacting endocytic adaptor 1)
- SLC18A3 (solute carrier family 18 member A3)
- STON1 (stonin 1)
- STON2 (stonin 2)
- SYNJ1 (synaptojanin 1)
- TBC1D5 (TBC1 domain family member 5)

Gene set: clathrin coat of coated pit
The coat found on coated pits and the coated vesicles derived from coated pits; comprises clathrin and the AP-2 adaptor complex. (Gene Ontology, GO_0030132)
Link: http://amigo.geneontology.org/amigo/term/GO:0030132
